GO term: T cell tolerance induction
Species: Gallus gallus
Database: Gene Ontology annotations
Description: A process involving any mechanism for tolerance induction in T cells.
Identifier: GO:0002517
Synonyms: T lymphocyte tolerance induction; T-cell tolerance induction; T-lymphocyte tolerance induction
Parent terms: is a tolerance induction
Aspect: biological process
Evidence codes: IBA biological aspect of ancestor

Genes annotated directly (1):
- ICOS (inducible T cell costimulator): involved in, IBA
